# NONMMUG042281

Organism: Mus musculus
Source: miEAA, NPInter mature

microRNAs (5):
mmu-miR-486a-5p, mmu-miR-339-5p, mmu-miR-543-3p, mmu-miR-670-3p, mmu-miR-331-3p
